# Monocyte-Derived DC, spleen

Organism: Homo sapiens
Source: Human Reference Atlas ASCT+B tables
Organ: spleen
References: https://doi.org/10.4049/jimmunol.1002632

Protein markers (1):
CD11c+

Located in: Perifollicular Zone
